# nucleoside triphosphate biosynthetic process

Organism: Xenopus laevis
Source: Gene Ontology annotations
Aspect: biological process
Evidence codes: IEA electronic annotation; ISS sequence or structural similarity

The chemical reactions and pathways resulting in the formation of a nucleoside triphosphate, a compound consisting of a nucleobase linked to a deoxyribose or ribose sugar esterified with triphosphate on the sugar.

Genes annotated directly (4):
- ak1.L (adenylate kinase 1 L homeolog): acts upstream of or within, IEA
- ak1.S (adenylate kinase 1 S homeolog): acts upstream of or within, IEA
- nme3.L (NME/NM23 nucleoside diphosphate kinase 3 L homeolog): acts upstream of or within, ISS
- nme3.S (NME/NM23 nucleoside diphosphate kinase 3 S homeolog): acts upstream of or within, ISS

Further genes annotated to more specific terms (39):
nme7.S atp5pb.S uckl1b.S atp5f1c.S atp5pb.L atp5f1d.L nme7.L atp5f1c.L atp5pd.S atp5pf.S atp5f1b.L atp5f1b.S atp5f1a.S uck1.S uck2.S nme6.S atp5pf.L atp5pd.L uckl1.L atp5mc2.S nme2.L atp5f1a.L nme9.L nme4.S atp5mc2.L
atp5mc3.L atp5po.L ctps2.L nme5.L atp5f1d.S ctps1.L atp5po.S nme6.L uck2.L nme2.S atp5mc3.S ctps1.S atp5mg.L nme4.L

Identifier: GO:0009142
Synonyms: nucleoside triphosphate anabolism; nucleoside triphosphate biosynthesis; nucleoside triphosphate formation; nucleoside triphosphate synthesis
Parent terms: is a biosynthetic process; is a nucleoside triphosphate metabolic process
Child terms with annotated genes: GTP biosynthetic process (12); UTP biosynthetic process (12); CTP biosynthetic process (20); ATP biosynthetic process (21)
